Set: PMC10313451-NIHMS1821833-supplement-Supplementary Material.pdf-22-HOXD1 HOXD1
Species: Homo sapiens
Database: Enrichr library Rummagene transcription factors
Study: PMC10313451
Set type: gene sets mined from supplementary tables of open-access papers
Resource: https://rummagene.com/

Genes (35):
AP5Z1, CACNB1, CHMP4C, CPEB2, CSGALNACT2, CTNS, CYSTM1, DUSP8, FAM167A, GABARAPL1, GABARAPL3, GNPDA1, GUCA1B, GYPC, IQCK, ITPKC, JUNB, KCNAB2, KLF15, N4BP2, PSEN2, SAMD12, SPIRE1, TAF1D, TMC7,
TSSK6, UGDH, WDR81, ZFAND2A, ZNF267, ZNG1A, ZNG1B, ZNG1C, ZNG1E, ZNG1F
